Organism: Homo sapiens
Source: Enrichr library DSigDB
Set type: genes related to a drug: targets, kinase assay hits, perturbation signatures and literature links
Resource: http://tanlab.ucdenver.edu/DSigDB/DSigDBv1.0/

Genes (15):
HSPB1, ALOX15, NFE2L2, GSTP1, GMNN, NR3C1, ALOX15B, PPARG, CYP3A4, UGT2B15, ESR1, SULT1E1, ADRB2, AR, NR1H4

Gene set: dienestrol CTD 00005809
